RNA polymerase II complex binding
Homo sapiens, miEAA, miRPathDB GO Molecular function mature

microRNAs (16):
hsa-let-7c-3p, hsa-let-7a-5p, hsa-miR-219a-2-3p, hsa-miR-583, hsa-miR-103a-3p, hsa-miR-6730-3p, hsa-miR-138-5p, hsa-miR-149-5p, hsa-miR-33a-5p, hsa-miR-3680-3p, hsa-miR-628-5p, hsa-miR-4795-3p, hsa-miR-6165, hsa-miR-19b-3p, hsa-miR-4495, hsa-miR-126-5p
